microRNA set: GO0000987 core promoter proximal region sequence specific dna binding
Species: Rattus norvegicus
Database: miEAA, miRWalk GO mature

microRNAs (3):
rno-miR-146a-5p, rno-miR-23b-3p, rno-miR-29a-3p
